Set: BL2000 (RIF1)
Species: Homo sapiens
Database: Harmonizome dataset NURSA Protein Complexes
Set type: protein complex
Association: protein-protein complex associations by identification of protein in complex recovered using IP-MS
Measurement: protein complex by immuno-precipitation followed by mass spectrometry

Genes (248):
HNRNPR, CDC5L, SCAF4, BAG2, NOP56, SCAF8, TOP2A, EEF1D, ARID2, PCBP1, SEPTIN2, RPSA, CCT7, DDX19A, DHX15, WTAP, XPO1, EMSY, DNAJA1, RPL7, HNRNPH2, NUMA1, TOP2B, RBBP4, SMARCA4,
RPS3, TRIM21, EEF1A1, RPL18, MAD1L1, TP53BP1, KPNB1, RPL10A, HSPA8, EIF4A2, YWHAZ, FEN1, HSP90AB1, LRRC10, FIP1L1, RPL19, RPL7A, CDC16, PRPF19, WDR5, NUCLEOLIN, ZBTB24, IWS1, SMARCA5, CIZ1,
RFC3, CCT8, KARS1, TRIP13, MATR3, PRDX2, HNRNPM, ACBD4, KIF22, PRPF8, SPTBN1, PRPF6, MAGEB4, RPL17P39, NPM1, BRIX1, TUBA3E, ZFR, BPTF, BACC1, SP1, RFC2, HNRNPA3, DDX52, BBX,
BCLAF1, ATRX, XRCC6, DDX50, HNRNPUL2, PDXDC1, AHNAK, POLR1E, BAG3, FKBP15, HNRNPC, PBRM1, ZC3HAV1, DIDO1, SMARCB1, DDX17, SNRNP40, SF3B1, RPLP0, POLDIP3, CLASP1, RCOR1, VIM, POLR1B, DDX21,
EIF4A3, GTF3C5, DEPDC5, TUBA1B, SMARCC1, GCN1, HSPA6, BRD7, RPS7, TKT, SMARCD2, TAF10, RUVBL1, BUB3, GTF3C3, TUBB, TOP1, DNAJB11, ACTB, DHX9, KIFC1, HDAC1, ELF2, ILF2, RPL4,
TUBB4B, SMC1A, GAPDH, RPS4Y1, RBM33, ARHGEF2, ENO1, CCAR2, HSPA1B, U2AF2, KPNA2, ASF1A, MYH10, USP39, ARHGAP5, SMARCE1, ALYREF, HSPA9, MDC1, RBM14, TRIM28, DUS3L, NAT10, H1-1, GATAD2A,
ACTL6A, MOB1A, IQSEC2, BUB1B, NDRG1, RBM39, MAGED2, RFC4, YLPM1, HCFC1, ACTC1, MYH9, HNRNPF, YEATS2, DYNC1H1, HNRNPK, RACGAP1, EEF1A2, SMARCA1, LUC7L3, TPR, SFPQ, ZBTB4, RANBP9, POLR1G,
SP4, PCBP2, CDAN1, SNRNP200, HNRNPAB, SEC16A, RPS8, TRIM25, RPL13, THAP2, MRGBP, U2AF1, ABCG4, DDX5, ANAPC2, RPS27A, GTF2I, SMARCC2, ANXA2, THRAP3, DCD, TCOF1, RPL10, TAF15, U2SURP,
PML, HDAC2, RPL8, EP400, RBM25, MTA2, HSPA1L, EFTUD2, PUF60, DARS1, RPL15, CEP170B, RUVBL2, LMNA, DDX39A, CPSF7, CDIN1, RIF1, TSR1, HSPA5, EIF2S1, GATAD2B, PATZ1, HSPB1, NCOA5,
LUC7L, HNRNPU, FYB1, SF3A1, MIDEAS, CCT6A, PHF10, TTC21B, KIF23, PRPF40A, PARP1, PTBP1, FNBP4, SMARCA2, FDFT1, PPP1CC, RPS2, CBFA2T2, SET, INTS1, HSP90B1, SMARCD1, RPL3
